hypertrophic cardiomyopathy 10
Rattus norvegicus, Alliance of Genome Resources disease annotations

A familial hypertrophic cardiomyopathy that has material basis in mutation in the MYL2 gene.

Identifier: DOID:0110316
Synonyms: Cardiomyopathy, Hypertrophic, Mid-Left Ventricular Chamber Type, 2; CMH10; familial hypertrophic cardiomyopathy 10; FAMILIAL ISOLATED RESTRICTIVE CARDIOMYOPATHY
Parent terms: is a familial hypertrophic cardiomyopathy
Evidence codes: IEA electronic annotation

Associated genes (4):
- Myl10 (myosin light chain 10): implicated via orthology, IEA based on Mlc2 (Dme)
- Myl2 (myosin light chain 2): implicated via orthology, IEA based on MYL2 (Hsa), Mlc2 (Dme)
- Myl11 (myosin light chain 11): implicated via orthology, IEA based on Mlc2 (Dme)
- Myl7 (myosin light chain 7): implicated via orthology, IEA based on Mlc2 (Dme)
